microRNA set: methylmalonate-semialdehyde dehydrogenase (acylating) activity (GO:0004491)
Species: Homo sapiens
Database: miEAA, GO Annotations indirect mature

microRNAs (52):
- hsa-miR-627-3p
- hsa-miR-6514-3p
- hsa-miR-6504-5p
- hsa-miR-6842-3p
- hsa-miR-4430
- hsa-miR-3064-5p
- hsa-miR-1304-3p
- hsa-miR-5001-3p
- hsa-miR-4755-5p
- hsa-miR-6811-3p
- hsa-miR-4282
- hsa-miR-1297
- hsa-miR-6778-3p
- hsa-miR-6836-3p
- hsa-miR-4772-3p
- hsa-miR-6847-3p
- hsa-miR-4740-3p
- hsa-miR-6890-3p
- hsa-miR-623
- hsa-miR-26a-5p
- hsa-miR-6791-3p
- hsa-miR-6872-3p
- hsa-miR-1827
- hsa-miR-214-5p
- hsa-miR-3937
- hsa-miR-4284
- hsa-miR-7151-3p
- hsa-miR-3116
- hsa-miR-661
- hsa-miR-3126-3p
- hsa-miR-204-5p
- hsa-miR-6762-5p
- hsa-miR-4465
- hsa-miR-26b-5p
- hsa-miR-6504-3p
- hsa-miR-211-5p
- hsa-miR-4794
- hsa-miR-3680-3p
- hsa-miR-6776-5p
- hsa-miR-4446-5p
- hsa-miR-609
- hsa-miR-24-3p
- hsa-miR-6845-5p
- hsa-miR-6829-3p
- hsa-miR-320e
- hsa-miR-149-5p
- hsa-miR-660-3p
- hsa-miR-6772-5p
- hsa-miR-5006-3p
- hsa-miR-3652
- hsa-miR-664a-5p
- hsa-miR-3159
